MBD2
Homo sapiens, miEAA, NPInter mature

microRNAs (23):
- hsa-miR-20a-3p
- hsa-miR-526b-3p
- hsa-miR-302a-3p
- hsa-miR-520f-3p
- hsa-miR-520a-3p
- hsa-miR-302d-3p
- hsa-miR-302e
- hsa-miR-520d-3p
- hsa-miR-520e-3p
- hsa-miR-17-3p
- hsa-miR-372-3p
- hsa-miR-519d-3p
- hsa-miR-582-3p
- hsa-miR-92a-1-5p
- hsa-miR-520c-3p
- hsa-miR-520b-3p
- hsa-miR-302c-3p
- hsa-miR-106b-3p
- hsa-miR-373-3p
- hsa-miR-106a-3p
- hsa-miR-302b-3p
- hsa-miR-20b-3p
- hsa-miR-93-3p
